# XANTHOPTERIN

Organism: Homo sapiens
Source: DSigDB
Evidence: PubChem bioassay activity

Targets (1):
- TDP1 (tyrosyl-DNA phosphodiesterase 1): Potency 14.581 uM
